Relations of Homo sapiens ICE1 in curated interaction databases, through Pathway Commons

ICE1 interacts with AIMP2 (IntAct/BioGRID) [PMID 21900206]; ASH2L (BioGRID) [PMID 34079125]; BTRC (IntAct/BioGRID) [PMID 21900206]; C2CD4B (BioGRID) [PMID 33961781]; CBX8 (IntAct/BioGRID) [PMID 26496610]; CDC7 (IntAct/BioGRID) [PMID 30021884]; CFAP184 (BioGRID) [PMID 33961781]; CLK1 (BioGRID) [PMID 26167880]; COIL (BioGRID) [PMID 24413172]; DYRK1A (BioGRID) [PMID 30773093]; DYRK1B (IntAct/BioGRID) [PMID 23602568]; EAF1 (IntAct/BioGRID) [PMID 21729782, 26186194, 28514442, 33961781]; ECPAS (IntAct/BioGRID) [PMID 26496610]; EGLN3 (BioGRID) [PMID 26972000]; ELL (IntAct/BioGRID) [PMID 21729782, 22195968]; ELL2 (IntAct/BioGRID) [PMID 21729782, 22195968]; ELL3 (IntAct/BioGRID) [PMID 22195968, 26186194, 28514442, 33961781]; ESR1 (IntAct/BioGRID) [PMID 31527615]; FGFR1OP2 (IntAct/BioGRID) [PMID 26496610]; GOLGA2 (BioGRID) [PMID 34079125]; ICE2 (IntAct/BioGRID) [PMID 21729782, 22195968]; KDM1A (BioGRID) [PMID 34709266]; LRRC31 (BioGRID) [PMID 33005030]; MDC1 (IntAct/BioGRID) [PMID 29656893]; MED26 (IntAct/BioGRID) [PMID 21729782].
ICE1 interacts with NAA40 (BioGRID) [PMID 33916271]; NCBP2 (IntAct/BioGRID) [PMID 26496610]; NDC80 (BioGRID) [PMID 34079125]; NUP43 (BioGRID) [PMID 37689310]; OFD1 (IntAct/BioGRID) [PMID 26496610]; PHF21A (BioGRID) [PMID 34709266]; POLR1E (BioGRID) [PMID 34079125]; POLR1G (BioGRID) [PMID 34079125]; PRMT7 (IntAct/BioGRID) [PMID 26496610]; RCOR1 (BioGRID) [PMID 34709266]; RNF123 (BioGRID) [PMID 29676528]; SEPTIN9 (BioGRID) [PMID 30975701]; SNRPA1 (IntAct/BioGRID) [PMID 26186194, 28514442, 33961781]; SNRPB2 (BioGRID) [PMID 33961781]; SUPT5H (BioGRID) [PMID 29395067]; TIPARP (BioGRID) [PMID 35439318]; TOP3B (BioGRID) [PMID 35748872]; USPL1 (IntAct/BioGRID) [PMID 19615732, 24413172]; VIRMA (BioGRID) [PMID 29507755].
ICE1 is in a complex with ELL (IntAct) [PMID 14681455, 23932780, 25575120, 32102997]; ELL2 (IntAct) [PMID 14681455, 23932780, 25575120, 32102997]; ELL3 (IntAct) [PMID 14681455, 23932780, 25575120, 32102997]; ICE2 (IntAct) [PMID 14681455, 23932780, 25575120, 32102997]; ZC3H8 (IntAct) [PMID 14681455, 23932780, 25575120, 32102997].